pyruvate carboxylase activity (GO:0004736)
Homo sapiens, miEAA, GO Annotations indirect mature

microRNAs (2):
- hsa-miR-125a-5p
- hsa-miR-335-5p
